Organism: Drosophila melanogaster
Source: FlyBase phenotype annotations (phenotypic class, or the anatomical structure affected)

Genes whose perturbation gives this phenotype (1):
- Egfr (Epidermal growth factor receptor): Egfr<top-CA> PMID:28306127; Egfr<f7> PMID:28306127

Phenotype: ventral histoblast nest abdominal 6
Bilaterally-paired histoblast nest found in the epidermis of abdominal segment 6. This nest is found in a ventral position and contains approximately 15 cells.
Identifier: FBbt:00001824
Parent terms: is a ventral histoblast nest abdominal; part of larval abdominal segment 6
